Organism: Pseudomonas aeruginosa PAO1
Source: iModulonDB, dataset precise411
Method: independent component analysis of an RNA expression compendium
Expression variance explained: 0.40%

Member genes:
- PA0040: hypothetical protein [Intracellular trafficking, secretion, and vesicular transport]
- phzH (PA0051): phenazine-modifying protein [Amino acid transport and metabolism]
- PA0123: transcriptional regulator [Transcription]
- pcaQ (PA0152): transcriptional regulator PcaQ [Transcription]
- PA0272: transcriptional regulator [Transcription]
- PA0277: hypothetical protein [Post-translational modification, protein turnover,and chaperones]
- spuA (PA0297): glutamine amidotransferase [Function unknown]
- PA0340: hypothetical protein [Function unknown]
- mexR (PA0424): multidrug resistance operon repressor MexR [Transcription]
- PA0446: hypothetical protein [Energy production and conversion]
- PA0531: glutamine amidotransferase [Nucleotide transport and metabolism]
- PA0544: hypothetical protein [Function unknown]
- PA0568: hypothetical protein
- PA0787: hypothetical protein [Function unknown]
- PA0874: hypothetical protein [Function unknown]
- PA0925: hypothetical protein [Post-translational modification, protein turnover,and chaperones]
- phnB (PA1002): anthranilate synthase component II [Amino acid transport and metabolism]
- PA1113: ABC transporter ATP-binding protein/permease [Defense mechanisms]
- PA1171: transglycosylase [Cell wall/membrane/envelope biogenesis]
- PA1182: transcriptional regulator [Transcription]
- PA1189: Zn-dependent metalloprotease [Function unknown]
- PA1222: membrane-bound lytic murein transglycosylase A [Cell wall/membrane/envelope biogenesis]
- PA1236: major facilitator superfamily transporter [Amino acid transport and metabolism]
- PA1274: 5,6-dimethylbenzimidazole synthase [Energy production and conversion]
- PA1334: oxidoreductase [Energy production and conversion]
- PA1383: hypothetical protein
- PA1402: hypothetical protein [Function unknown]
- PA1500: 2-hydroxy-3-oxopropionate reductase [Lipid transport and metabolism]
- hemN (PA1546): oxygen-independent coproporphyrinogen-III oxidase [Coenzyme transport and metabolism]
- PA1602: oxidoreductase [Energy production and conversion]
- PA1653: transcriptional regulator [Transcription]
- alkA (PA1686): DNA-3-methyladenine glycosidase II [Replication, recombination and repair]
- PA1734: hypothetical protein [Energy production and conversion]
- PA1735: hypothetical protein [Function unknown]
- pabB (PA1758): para-aminobenzoate synthase component I [Amino acid transport and metabolism]
- PA1839: RNA methyltransferase [Coenzyme transport and metabolism]
- modC (PA1861): molybdenum ABC transporter ATP-binding protein ModC [Inorganic ion transport and metabolism]
- modB (PA1862): molybdenum ABC transporter permease ModB [Inorganic ion transport and metabolism]
- modA (PA1863): molybdenum ABC transporter substrate-binding protein ModA [Inorganic ion transport and metabolism]
- PA1878: hypothetical protein [Function unknown]
- PA1879: hypothetical protein [Transcription]
- polB (PA1886): DNA polymerase II [Replication, recombination and repair]
- PA1893: hypothetical protein [Function unknown]
- PA1916: amino acid permease [Amino acid transport and metabolism]
- PA1970: hypothetical protein
- PA2088: hypothetical protein [Secondary metabolites biosynthesis, transport, and catabolism]
- PA2127: hypothetical protein [Function unknown]
- bkdR (PA2246): Bkd operon transcriptional regulator BkdR [Transcription]
- PA2275: alcohol dehydrogenase [Energy production and conversion]
- PA2474: hypothetical protein [Energy production and conversion]
- PA2503: hypothetical protein
- catR (PA2510): transcriptional regulator CatR [Transcription]
- alkB1 (PA2574): alkane-1 monooxygenase [Lipid transport and metabolism]
- PA2597: hypothetical protein [Lipid transport and metabolism]
- PA2628: hypothetical protein [Amino acid transport and metabolism]
- PA2776: hypothetical protein [Amino acid transport and metabolism]
- PA2855: hypothetical protein
- PA2918: short-chain dehydrogenase [Lipid transport and metabolism]
- PA2938: transporter [Nucleotide transport and metabolism]
- PA2957: transcriptional regulator [Transcription]
- aroP1 (PA3000): aromatic amino acid transporter AroP [Amino acid transport and metabolism]
- PA3018: hypothetical protein
- PA3081: hypothetical protein [Function unknown]
- PA3089a: 1-aminocyclopropane-1-carboxylate deaminase [Amino acid transport and metabolism]
- PA3122: transcriptional regulator [Transcription]
- PA3175: formimidoylglutamase [Amino acid transport and metabolism]
- gapA (PA3195): glyceraldehyde 3-phosphate dehydrogenase [Carbohydrate transport and metabolism]
- PA3224: hypothetical protein
- rluA (PA3246): pseudouridine synthase [Translation, ribosomal structure and biogenesis]
- PA3258: hypothetical protein [Signal transduction mechanisms]
- PA3263: recombination associated protein RdgC [Replication, recombination and repair]
- PA3276: hypothetical protein
- PA3298: hypothetical protein
- PA3312: 3-hydroxyisobutyrate dehydrogenase [Lipid transport and metabolism]
- plpD (PA3339): patatin-like protein [Cell wall/membrane/envelope biogenesis]
- PA3341: transcriptional regulator [Transcription]
- PA3372: carbon-phosphorus lyase complex accessory protein [Function unknown]
- nosF (PA3394): copper ABC transporter ATP-binding protein [Defense mechanisms]
- PA3414: hypothetical protein
- PA3580: hypothetical protein [Function unknown]
- PA3599: transcriptional regulator [Transcription]
- PA3689: transcriptional regulator [Transcription]
- PA3780: hypothetical protein [Carbohydrate transport and metabolism]
- PA3783: hypothetical protein [Secondary metabolites biosynthesis, transport, and catabolism]
- PA3845: transcriptional regulator [Transcription]
- PA3865a: hypothetical protein
- tpbA (PA3885): protein tyrosine phosphatase TpbA [Signal transduction mechanisms]
- moeA1 (PA3914): molybdenum cofactor biosynthesis protein A [Coenzyme transport and metabolism]
- PA3955: hypothetical protein [Function unknown]
- PA3956: hypothetical protein [Amino acid transport and metabolism]
- PA3993: transposase [Replication, recombination and repair]
- PA4018: hypothetical protein [Function unknown]
- cupB3 (PA4084): usher CupB3 [Cell motility]
- PA4292: phosphate transporter [Inorganic ion transport and metabolism]
- PA4323: hypothetical protein [Function unknown]
- iciA (PA4363): chromosome replication initiation inhibitor protein [Transcription]
- PA4436: transcriptional regulator [Transcription]
- hisG (PA4449): ATP phosphoribosyltransferase [Nucleotide transport and metabolism]
- PA4473: hypothetical protein [Function unknown]
- PA4499: transcriptional regulator [Transcription]
- radA (PA4609): DNA repair protein RadA [Post-translational modification, protein turnover,and chaperones]
- PA4635: hypothetical protein [Function unknown]
- PA4636: hypothetical protein [Lipid transport and metabolism]
- PA4722: hypothetical protein [Amino acid transport and metabolism]
- PA4820: hypothetical protein [Function unknown]
- PA4916: hypothetical protein [Nucleotide transport and metabolism]
- alr (PA4930): biosynthetic alanine racemase [Amino acid transport and metabolism]
- PA4974: hypothetical protein [Cell wall/membrane/envelope biogenesis]
- PA5024: hypothetical protein [Function unknown]
- PA5156: hypothetical protein [Function unknown]
- PA5298: xanthine phosphoribosyltransferase [Nucleotide transport and metabolism]
- ubiA (PA5358): 4-hydroxybenzoate octaprenyltransferase [Coenzyme transport and metabolism]
- PA5370: major facilitator superfamily transporter [Amino acid transport and metabolism]
- PA5406: hypothetical protein
- glyA1 (PA5415): serine hydroxymethyltransferase [Amino acid transport and metabolism]
- PA5437: transcriptional regulator [Transcription]
- glmR (PA5550): GlmR transcriptional regulator [Transcription]
- atpC (PA5553): ATP synthase subunit epsilon [Energy production and conversion]

iModulon: Uncharacterized-10 iModulon
Category: Uncharacterized
